GO term: zygotic specification of dorsal/ventral axis
Species: Bos taurus
Database: Gene Ontology annotations
Description: The specification of the dorsal/ventral axis of the embryo, through the products of genes expressed in the zygote.
Identifier: GO:0007352
Parent terms: is a embryonic axis specification; is a dorsal/ventral axis specification
Aspect: biological process
Evidence codes: IEA electronic annotation

Genes annotated directly (1):
- SMAD2 (SMAD family member 2): involved in, IEA
